negative regulation of microtubule depolymerization
Arabidopsis thaliana, Gene Ontology annotations

Any process that stops, prevents, or reduces the frequency, rate or extent of microtubule depolymerization; prevention of depolymerization of a microtubule can result from binding by 'capping' at the plus end (e.g. by interaction with another cellular protein of structure) or by exposing microtubules to a stabilizing drug such as taxol.

Identifier: GO:0007026
Synonyms: down regulation of microtubule depolymerization; down-regulation of microtubule depolymerization; downregulation of microtubule depolymerization; microtubule stabilization; negative regulation of microtubule disassembly
Parent terms: is a negative regulation of microtubule polymerization or depolymerization; is a regulation of microtubule depolymerization; is a negative regulation of protein depolymerization; is a negative regulation of supramolecular fiber organization
Regulates: negatively regulates microtubule depolymerization
Aspect: biological process
Evidence codes: IMP mutant phenotype

Genes annotated directly (1):
- CLASP (CLIP-associated protein): involved in, IMP PMID:17873093
